# orofaciodigital syndrome 16

Organism: Homo sapiens
Source: GenCC gene-disease validity submissions

Genes (1):
- TMEM107 (transmembrane protein 107): limited (unknown, Labcorp Genetics (formerly Invitae)) PMID:26518474 PMID:28289185

Identifier: MONDO:0033045
